microRNA set: negative regulation of DNA damage response signal transduction by p53 class mediator
Species: Homo sapiens
Database: miEAA, miRPathDB GO Biological process mature

microRNAs (11):
hsa-miR-708-5p, hsa-miR-199a-5p, hsa-miR-543, hsa-miR-145-5p, hsa-miR-203a-3p, hsa-miR-34c-5p, hsa-miR-138-5p, hsa-miR-128-3p, hsa-miR-204-5p, hsa-miR-22-3p, hsa-miR-34a-5p
